Organism: Homo sapiens
Source: TransmiR v3, ChIP-seq

Level 1: binding at a predicted promoter (10):
hsa-mir-10396a, hsa-mir-663a, hsa-mir-4444-1, hsa-mir-2355, hsa-mir-7845, hsa-mir-5584, hsa-mir-648, hsa-mir-3648-2, hsa-mir-575, hsa-mir-8057

Level 2: binding at a promoter supported by high-throughput data (8):
- hsa-mir-30e
- hsa-mir-4803
- hsa-mir-4461
- hsa-mir-4503
- hsa-mir-1255b-2
- hsa-mir-4485
- hsa-mir-30c-1
- hsa-mir-6832

Transcription factor: INO80 (INO80 complex ATPase subunit)
